Organism: Homo sapiens
Source: Enrichr library Rummagene signatures
Set type: gene sets mined from supplementary tables of open-access papers
Resource: https://rummagene.com/

Labelled up (296):
ABCA3, ABI3BP, ABLIM3, ACE, ACP5, ACSL5, ADA, ADAMTS6, AKR1C1, AKR1C2, AKR1C3, AKR1C4, ALDH1A2, ALDH3A1, ALK, ALX4, ANGPTL4, ANO1, ANXA9, AOX1, APOL1, APOL2, APOL3, APOL4, ARID3A,
ARMCX1, ARRB1, ASAP3, ATOH8, BAHCC1, BATF2, BCHE, BMF, BTC, C1QTNF1, C1QTNF2, C3, C3AR1, CA11, CALB2, CARD6, CASP1, CCDC69, CCL24, CCN5, CD82, CDA, CDCP1, CDH15, CDK18,
CDK5R2, CDKN1A, CFH, CISH, CLIP2, CLMN, CNIH3, COL16A1, CORO2A, CPNE5, CPNE7, CRABP2, CREB3L3, CRLF1, CSF2, CSF2RA, CTNNBIP1, CTSB, CTSS, CX3CL1, CYP26B1, DDIT4L, DENND3, DGAT2, DGKA,
DHRS2, DIRAS1, DKK3, DLX3, DMBT1, DNAJC12, EDN2, ELN, EMP1, ENTPD8, EPB41L1, ESM1, ETV1, FABP4, FAM167A, FAP, FBLN2, FCHO1, FCMR, FCRLA, FGD3, FGF1, FGF14, FRK, FRMD4B,
FUCA1, GDPD5, GGT1, GGT2P, GGT3P, GGTLC1, GGTLC2, GGTLC3, GIPR, GNG11, GNG2, GOLGA7B, GPER1, GPR162, GPR37L1, GPR55, GRAMD1C, GSDMC, HES1, HES2, HMCN2, HTR1D, HTRA1, ID2, IFI44L,
IFIT1, IFIT1B, IFIT2, IFIT3, IGFBP4, IKZF2, IL11RA, IL15, IL1B, IL24, IL6, IQCN, IQSEC2, ITGB2, ITGBL1, JAG2, JUP, KCNF1, KIAA1671, LGALS9, LGALS9B, LGALS9C, LIPH, LRRC71, LSP1,
MAML3, MARCHF2, MEIS3, MEIS3P1, MEIS3P2, MFAP2, MGLL, MILR1, MINDY1, MMP19, MRAS, MSTN, MX1, MX2, NALCN, NDST4, NFAM1, NFE2, NGEF, NGFR, NOVA2, NOXA1, NR4A2, NT5E, NYAP1,
OAS1, OAS2, ODAPH, OTOGL, P3H2, PAQR5, PCDH18, PCDH9, PCDHB10, PCDHB9, PDE7B, PEAR1, PGPEP1, PI16, PIK3CG, PIK3IP1, PLAC9, PLCXD2, PLEKHA4, PLEKHG4, PLSCR4, PODXL, POSTN, PPL, PPM1H,
PRDM8, PROM2, PROS1, PRR15, PRR16, PRSS51, PTGES, PTGS1, PTPN22, PTPRH, RAB27B, RAB3D, RAB7B, RALGPS2, RAPGEF3, RARG, RASEF, RASGRP1, RASSF5, RHOU, RIGI, RORC, RP1, RP1L1, SAMD9L,
SCARF1, SCN9A, SDC4, SEC14L5, SECTM1, SELL, SEMA6B, SGSH, SH2D1B, SH3RF3, SH3TC1, SH3TC2, SHISAL1, SIGLEC15, SLC12A6, SLC14A1, SLC17A5, SLC26A11, SLC2A5, SLC37A1, SLC43A2, SLC47A1, SLC47A2, SLC6A6, SLITRK6,
SNED1, SNPH, SOCS5, SOST, SPP1, SQOR, SRCIN1, ST3GAL5, STAT6, STMN3, SYNJ2, SYNPO2, TCEA3, TGFA, TJP3, TLE2, TLR1, TLR3, TLR6, TM4SF1, TM4SF19, TMC6, TMC8, TMCC3, TMEM145,
TMEM156, TMEM255A, TMEM255B, TMEM59L, TMEM71, TMPRSS3, TNFAIP6, TNFRSF14, TNFSF15, TNS4, TRANK1, TRIML2, TRPM4, TRPV2, TSPAN1, TSPAN32, UNC93B1, WFDC3, XDH, ZDHHC23, ZFYVE28

Set: PMC6405761-41598 2019 39473 MOESM4 ESM.xlsx-Common U251 And U87 N5 UP-353 Common Elements In U251 NP UP And U87 N5 UP
Study: PMC6405761
